Phosphodiesterase 10A (PDE10)
Therapeutic Target Database, clinical trial target

Gene: PDE10A
Synonyms: cAMP and cAMPinhibited cGMP 3',5'cyclic phosphodiesterase 10A; cAMP and cAMP-inhibited cGMP 3',5'-cyclic phosphodiesterase 10A
Class: Phosphoric diester hydrolase
EC number: EC 3.1.4.17
Function: Can hydrolyze both cAMP and cGMP, but has higher affinity for cAMP and is more efficient with cAMP as substrate. May play a critical role in regulating cAMP and cGMP levels in the striatum, a region of the brain that contributes to the control of movement and cognition. Plays a role in signal transduction by regulating the intracellular concentration of cyclic nucleotides.

Drugs by highest clinical status
Phase 2: TAK-063 (inhibitor); PF-02545920 (inhibitor); OMS824 (inhibitor); Lu AF11167; Tofisopam
Phase 1b: FRM-6308 (inhibitor)
Phase 1: RG7203 (inhibitor); AMG 579 (inhibitor); PBF-999
Patented: Imidazo[5,1-c]pyrido[2,3-e][1,2,4]triazine derivative 2 (inhibitor); Triazolo-pyridine derivative 5 (inhibitor); PMID27321640-Compound-58 (inhibitor); Triazolo-pyridine derivative 4 (inhibitor); Imidazo[5,1-c]pyrido[2,3-e][1,2,4]triazine derivative 3 (inhibitor); Imidazo[5,1-c]pyrido[2,3-e][1,2,4]triazine derivative 4 (inhibitor); Imidazo[5,1-c]pyrido[2,3-e][1,2,4]triazine derivative 5 (inhibitor); 1,2,4-triazole [4,3-a]quinoxaline derivative 1 (inhibitor); PMID27321640-Compound-59 (inhibitor); Triazolo-pyridine derivative 6 (inhibitor); Pyrido[1,2,4]triazolo[4,3-a]pyrazine derivative 2 (inhibitor); Imidazo[5,1-c]pyrido[2,3-e][1,2,4]triazine derivative 1 (inhibitor); 1-aryl-4-methyl-[1,2,4]triazolo[4,3-a]quinoxaline derivative 6 (inhibitor); Imidazo[5,1-c][1,2,4]benzotriazine derivative 2 (inhibitor); 1,2,4-triazole [4,3-a]quinoxaline derivative 3 (inhibitor); Imidazo[5,1-c]pyrido[2,3-e][1,2,4]triazine derivative 8 (inhibitor); Imidazo[5,1-c]pyrido[2,3-e][1,2,4]triazine derivative 7 (inhibitor); Imidazo[5,1-c][1,2,4]benzotriazine derivative 4 (inhibitor); 1-aryl-4-methyl-[1,2,4]triazolo[4,3-a]quinoxaline derivative 3 (inhibitor); Imidazo[5,1-c][1,2,4]benzotriazine derivative 3 (inhibitor); Imidazo[5,1-c]pyrido[2,3-e][1,2,4]triazine derivative 6 (inhibitor); 1-aryl-4-methyl-[1,2,4]triazolo[4,3-a]quinoxaline derivative 4 (inhibitor); Imidazo[5,1-c][1,2,4]benzotriazine derivative 1 (inhibitor); 1,2,4-triazole [4,3-a]quinoxaline derivative 2 (inhibitor); Pyrido[1,2,4]triazolo[4,3-a]pyrazine derivative 3 (inhibitor); Triazolo-pyridine derivative 2 (inhibitor); 1-aryl-4-methyl-[1,2,4]triazolo[4,3-a]quinoxaline derivative 5 (inhibitor); Pyrido[1,2,4]triazolo[4,3-a]pyrazine derivative 1 (inhibitor); Triazolo-pyridine derivative 3 (inhibitor); Pyrido[3,2-e][1,2,4]triazolo[4,3-a]pyrazine derivative 1 (inhibitor); Pyrido[3,2-e][1,2,4]triazolo[4,3-a]pyrazine derivative 2 (inhibitor)
